GO term: response to iron ion
Species: Drosophila melanogaster
Database: Gene Ontology annotations
Description: Any process that results in a change in state or activity of a cell or an organism (in terms of movement, secretion, enzyme production, gene expression, etc.) as a result of an iron ion stimulus.
Identifier: GO:0010039
Synonyms: response to iron
Parent terms: is a response to metal ion
Child terms with annotated genes: detoxification of iron ion (2)
Aspect: biological process
Evidence codes: IMP mutant phenotype

Genes annotated directly (1):
- fh (frataxin): involved in, IMP PMID:25841783

Further genes annotated to more specific terms (2):
Fer2LCH, Fer1HCH
